MP_INCREASED_MEAN_CORPUSCULAR_HEMOGLOBIN_CONCENTRATION
Mus musculus, MSigDB 2026.2.Mm, Mammalian Phenotype Ontology

greater than the normal Hgb/Hct; the average hemoglobin concentration in a given volume of packed red cells, calculated from the hemoglobin therein and the hematocrit, in erythrocyte indices

Exact source: MP:0005641

Members (134):
- Kctd1 (potassium channel tetramerisation domain containing 1)
- Ttyh3 (tweety family member 3)
- Gramd1c (GRAM domain containing 1C)
- Ppat (phosphoribosyl pyrophosphate amidotransferase)
- Mapk15 (mitogen-activated protein kinase 15)
- Duoxa2 (dual oxidase maturation factor 2)
- Zfp174 (zinc finger protein 174)
- Slfn14 (schlafen 14)
- Ints8 (integrator complex subunit 8)
- Gtpbp10 (GTP-binding protein 10 (putative))
- Hint1 (histidine triad nucleotide binding protein 1)
- Ampd2 (adenosine monophosphate deaminase 2)
- Sox13 (SRY (sex determining region Y)-box 13)
- Bex6 (brain expressed family member 6)
- Brat1 (BRCA1-associated ATM activator 1)
- Dnase1l2 (deoxyribonuclease 1-like 2)
- Gabrg1 (gamma-aminobutyric acid type A receptor subunit gamma 1)
- Paip1 (polyadenylate binding protein-interacting protein 1)
- Ercc5 (excision repair cross-complementing rodent repair deficiency, complementation group 5)
- Dnaja4 (DnaJ heat shock protein family (Hsp40) member A4)
- Kmt2e (lysine (K)-specific methyltransferase 2E)
- Egfem1 (EGF-like and EMI domain containing 1)
- Mrpl3 (mitochondrial ribosomal protein L3)
- Rnf123 (ring finger protein 123)
- Nt5c1b (5'-nucleotidase, cytosolic IB)
- Blvra (biliverdin reductase A)
- Slc6a14 (solute carrier family 6 (neurotransmitter transporter), member 14)
- Tlcd5 (TLC domain containing 5)
- Rprd1b (regulation of nuclear pre-mRNA domain containing 1B)
- Add1 (adducin 1)
- Tyw1 (tRNA-yW synthesizing protein 1 homolog (S. cerevisiae))
- Gsdma3 (gasdermin A3)
- Lrp11 (low density lipoprotein receptor-related protein 11)
- Clptm1 (cleft lip and palate associated transmembrane protein 1)
- Asxl1 (ASXL transcriptional regulator 1)
- Cdsn (corneodesmosin)
- Mrps22 (mitochondrial ribosomal protein S22)
- Septin14 (septin 14)
- Svop (SV2 related protein)
- Cops4 (COP9 signalosome subunit 4)
- Zfp536 (zinc finger protein 536)
- Prg4 (proteoglycan 4 (megakaryocyte stimulating factor, articular superficial zone protein))
- Btf3 (basic transcription factor 3)
- Usp24 (ubiquitin specific peptidase 24)
- Stk16 (serine/threonine kinase 16)
- Atp8a1 (ATPase phospholipid transporting 8A1)
- Tfr2 (transferrin receptor 2)
- Slc6a5 (solute carrier family 6 (neurotransmitter transporter, glycine), member 5)
- Kel (Kell metallo-endopeptidase)
- Dnajc10 (DnaJ heat shock protein family (Hsp40) member C10)
- Aicda (activation-induced cytidine deaminase)
- Ahrr (aryl-hydrocarbon receptor repressor)
- Fkbp6 (FK506 binding protein 6)
- Add2 (adducin 2)
- Wwtr1 (WW domain containing transcription regulator 1)
- Itgb3bp (integrin beta 3 binding protein (beta3-endonexin))
- Ubac1 (ubiquitin associated domain containing 1)
- Nmt1 (N-myristoyltransferase 1)
- Ackr3 (atypical chemokine receptor 3)
- Rusc1 (RUN and SH3 domain containing 1)
- Antxr2 (anthrax toxin receptor 2)
- Qsox2 (quiescin Q6 sulfhydryl oxidase 2)
- Gsdme (gasdermin E)
- Washc5 (WASH complex subunit 5)
- Xk (X-linked Kx blood group antigen, Kell and VPS13A binding protein)
- Slc38a10 (solute carrier family 38, member 10)
- Aspg (asparaginase)
- Txnl1 (thioredoxin-like 1)
- Nxn (nucleoredoxin)
- Tdp1 (tyrosyl-DNA phosphodiesterase 1)
- Fbxo7 (F-box protein 7)
- Hsf2bp (heat shock transcription factor 2 binding protein)
- Esrra (estrogen related receptor, alpha)
- Atp2b4 (ATPase, Ca++ transporting, plasma membrane 4)
- Fbxo36 (F-box protein 36)
- Epb42 (erythrocyte membrane protein band 4.2)
- Rec8 (REC8 meiotic recombination protein)
- E2f6 (E2F transcription factor 6)
- Ulk1 (unc-51 like kinase 1)
- Bcorl1 (BCL6 co-repressor-like 1)
- Stk38 (serine/threonine kinase 38)
- Sirt6 (sirtuin 6)
- Nadk2 (NAD kinase 2, mitochondrial)
- Ctsm (cathepsin M)
- Zfp641 (zinc finger protein 641)
- Hs3st3b1 (heparan sulfate (glucosamine) 3-O-sulfotransferase 3B1)
- Rev3l (REV3 like, DNA directed polymerase zeta catalytic subunit)
- Hmbs (hydroxymethylbilane synthase)
- Dhx15 (DEAH-box helicase 15)
- B230219D22Rik (RIKEN cDNA B230219D22 gene)
- Fras1 (Fraser extracellular matrix complex subunit 1)
- Zfp326 (zinc finger protein 326)
- Itfg2 (integrin alpha FG-GAP repeat containing 2)
- Atosb (atos homolog B)
- Rfc1 (replication factor C (activator 1) 1)
- Kif1b (kinesin family member 1B)
- Tex2 (testis expressed gene 2)
- Rbm22 (RNA binding motif protein 22)
- Kprp (keratinocyte expressed, proline-rich)
- Bmp6 (bone morphogenetic protein 6)
- Arfgef1 (ARF guanine nucleotide exchange factor 1)
- Prom2 (prominin 2)
- Rad18 (RAD18 E3 ubiquitin protein ligase)
- Katnal1 (katanin p60 subunit A-like 1)
- Crlf3 (cytokine receptor-like factor 3)
- Ptgis (prostaglandin I2 (prostacyclin) synthase)
- Pde1b (phosphodiesterase 1B, Ca2+-calmodulin dependent)
- Skic3 (SKI3 subunit of superkiller complex)
- Fam135a (family with sequence similarity 135, member A)
- Tsc22d2 (TSC22 domain family, member 2)
- Kitl (kit ligand)
- Zswim1 (zinc finger SWIM-type containing 1)
- Usp22 (ubiquitin specific peptidase 22)
- Thoc7 (THO complex 7)
- Diaph3 (diaphanous related formin 3)
- Skida1 (SKI/DACH domain containing 1)
- Asxl2 (ASXL transcriptional regulator 2)
- Usp19 (ubiquitin specific peptidase 19)
- Aadacl4 (arylacetamide deacetylase like 4)
- Clcc1 (chloride channel CLIC-like 1)
- Cdk6 (cyclin dependent kinase 6)
- Tenm1 (teneurin transmembrane protein 1)
- Kit (Kit proto-oncogene receptor tyrosine kinase)
- Tmem94 (transmembrane protein 94)
- Spink12 (serine peptidase inhibitor, Kazal type 12)
- Zc3h12b (zinc finger CCCH-type containing 12B)
- Il6st (interleukin 6 signal transducer)
- Gpc4 (glypican 4)
- Mysm1 (myb-like, SWIRM and MPN domains 1)
- Ddias (DNA damage-induced apoptosis suppressor)
- Ccdc50 (coiled-coil domain containing 50)
- Tnip1 (TNFAIP3 interacting protein 1)
- Prpf39 (pre-mRNA processing factor 39)
- Prkd1 (protein kinase D1)
